Gene list: Acanthocytosis
Species: Homo sapiens
Database: Enrichr library Rare Diseases GeneRIF Gene Lists
Set type: genes associated with a disease
Resource: https://www.ncbi.nlm.nih.gov/gene/about-generif

Genes (19):
ACTB ADD2 APOB CD1A EPB41 FABP1 FABP2 LDLR LYN MTTP ORAI1 PANK2 SAR1B SLC4A1 TGM2 VPS13A XK XKR3 XKRX
